Relations of Homo sapiens CHRNA2 in MSigDB transcription factor motif sets, through Pathway Commons

CHRNA2 has its expression controlled by NFE2; PAX2; VSX1.